positive regulation of hormone biosynthetic process
Canis lupus familiaris, Gene Ontology annotations

Any process that activates or increases the frequency, rate or extent of the chemical reactions and pathways resulting in the formation of hormones.

Identifier: GO:0046886
Synonyms: positive regulation of hormone anabolism; positive regulation of hormone biosynthesis; positive regulation of hormone formation; positive regulation of hormone synthesis; up regulation of hormone biosynthetic process; up-regulation of hormone biosynthetic process
Parent terms: is a positive regulation of biosynthetic process; is a positive regulation of hormone metabolic process; is a regulation of hormone biosynthetic process
Regulates: positively regulates hormone biosynthetic process
Aspect: biological process
Evidence codes: IEA electronic annotation

Genes annotated directly (3):
- ARNT (aryl hydrocarbon receptor nuclear translocator): involved in, IEA
- EGR1 (early growth response 1): involved in, IEA
- HIF1A (hypoxia inducible factor 1 subunit alpha): involved in, IEA
